Organism: Rattus norvegicus
Source: Alliance of Genome Resources disease annotations
Evidence codes: IEA electronic annotation

Associated genes (1):
- Smarca4 (SWI/SNF related BAF chromatin remodeling complex subunit ATPase 4): implicated via orthology, IEA based on SMARCA4 (Hsa)

Disease: Coffin-Siris syndrome 4
A Coffin-Siris syndrome that has material basis in an autosomal dominant mutation of the SMARCA4 gene on chromosome 19p13.2.
Identifier: DOID:0070046
Synonyms: autosomal dominant mental retardation 16; CSS4; INTELLECTUAL DISABILITY, AUTOSOMAL DOMINANT 16; MRD16
Parent terms: is a Coffin-Siris syndrome
